GO term: insecticide metabolic process
Species: Drosophila melanogaster
Database: Gene Ontology annotations
Description: The chemical reactions and pathways involving insecticides, chemicals used to kill insects.
Identifier: GO:0017143
Synonyms: insecticide metabolism
Parent terms: is a xenobiotic metabolic process; is a toxin metabolic process; part of response to insecticide
Child terms with annotated genes: insecticide catabolic process (6)
Aspect: biological process
Evidence codes: IDA direct assay

Genes annotated directly (1):
- Cyp6a8 (Cytochrome P450 6a8): involved in, IDA PMID:15555597

Further genes annotated to more specific terms (6):
Cyp6g1 Cyp6g2 Cyp6t1 Cyp6w1 Cyp6t3 Cyp6v1
